# protein K48-linked deubiquitination

Organism: Mus musculus
Source: Gene Ontology annotations
Aspect: biological process
Evidence codes: IDA direct assay; IEA electronic annotation; IMP mutant phenotype; ISO sequence orthology; ISS sequence or structural similarity

A protein deubiquitination process in which a K48-linked ubiquitin chain, i.e. a polymer of ubiquitin formed by linkages between lysine residues at position 48 of the ubiquitin monomers, is removed from a protein.

Genes annotated directly (18):
- Usp19 (ubiquitin specific peptidase 19): involved in, IDA (has input Marchf6; part of protein stabilization) PMID:25088257
- Usp14 (ubiquitin specific peptidase 14): involved in, IEA; ISO
- Otub2 (OTU domain, ubiquitin aldehyde binding 2): involved in, ISS; ISO
- Usp25 (ubiquitin specific peptidase 25): involved in, IEA; ISO
- Otud3 (OTU domain containing 3): acts upstream of or within, ISO PMID:26280536 | involved in, ISO
- Crebbp (CREB binding protein): acts upstream of or within, ISO
- Trim14 (tripartite motif-containing 14): acts upstream of or within, ISO
- Usp27x (ubiquitin specific peptidase 27, X chromosome): involved in, IDA PMID:27013495; IEA; ISO
- Usp29 (ubiquitin specific peptidase 29): involved in, IDA PMID:32457395
- Mindy4 (MINDY lysine 48 deubiquitinase 4): involved in, IEA
- Otud7b (OTU domain containing 7B): involved in, IMP PMID:23334419; IEA; ISO
- Usp8 (ubiquitin specific peptidase 8): involved in, IEA; ISO
- Usp5 (ubiquitin specific peptidase 5 (isopeptidase T)): involved in, ISO
- Usp17le (ubiquitin specific peptidase 17-like E): involved in, ISS
- Usp37 (ubiquitin specific peptidase 37): involved in, ISS; ISO
- Vcpip1 (valosin containing protein (p97)/p47 complex interacting protein 1): involved in, ISS; ISO
- Mindy3 (MINDY lysine 48 deubiquitinase 3): involved in, IEA
- Usp7 (ubiquitin specific peptidase 7): involved in, IDA PMID:39868537

Genes annotated directly: involved in, ISS; IEA; ISO (10):
- Otud5 (OTU domain containing 5)
- Atxn3 (ataxin 3)
- Usp20 (ubiquitin specific peptidase 20)
- Bap1 (Brca1 associated protein 1)
- Usp34 (ubiquitin specific peptidase 34)
- Otud4 (OTU domain containing 4)
- Usp33 (ubiquitin specific peptidase 33)
- Otub1 (OTU domain, ubiquitin aldehyde binding 1)
- Yod1 (YOD1 deubiquitinase)
- Tnfaip3 (tumor necrosis factor, alpha-induced protein 3)

Identifier: GO:0071108
Parent terms: is a protein deubiquitination
